Organism: Xenopus laevis
Source: Alliance of Genome Resources disease annotations
Evidence codes: IEA electronic annotation

Associated genes (1):
- mtrr.L (5-methyltetrahydrofolate-homocysteine methyltransferase reductase L homeolog): implicated via orthology, IEA based on MTRR (Hsa)

Disease: homocystinuria-megaloblastic anemia cblE type
An amino acid metabolic disorder characterized by failure of cells to incorporate methyltetrahydrofolate into methionine and somewhat variable features that include delayed psychomotor development, hypotonia, megaloblastic anemia, homocystinuria, and hypomethioninemia that has material basis in homozygous or compound heterozygous mutation in the MTRR gene on chromosome 5p15.31.
Identifier: DOID:0112255
Synonyms: functional methionine synthase deficiency type cblE; HMAE; HOMOCYSTINURIA-MEGALOBLASTIC ANEMIA, cblE COMPLEMENTATION TYPE; homocystinuria-megaloblastic anemia due to defect in cobalamin metabolism, cblE complementation type; Methylcobalamin Deficiency, CblE Type; Vitamin B12-Responsive Homocystinuria, CblE Type
Parent terms: is a autosomal recessive disease; is a Homocystinuria-Megaloblastic Anemia
